Organism: Homo sapiens
Source: CellMarker 2.0
Tissue: Blood
Condition: normal

Marker genes (7):
- CD3: experiment (PMID 30873150, 31439679, 32973793, 35013369, 35027754, 35185925)
- FCGR3A (Fc gamma receptor IIIa): reported as CD16; experiment (PMID 31338093)
- CD3D (CD3 delta subunit of T-cell receptor complex): experiment (PMID 32554932)
- NCAM1 (neural cell adhesion molecule 1): reported as CD56; experiment (PMID 30873150, 31439679, 32973793, 34899693, 35013369, 35027754, 35185925)
- CD8A (CD8 subunit alpha): experiment (PMID 32554932, 34899693)
- NK-T: experiment (PMID 31439679)
- KLRB1 (killer cell lectin like receptor B1): experiment (PMID 34899693)

Cell type: Natural killer T(NKT) cell, Blood
Papers: Sex Differences in Older Adults' Immune Responses to Seasonal Influenza Vaccination. Frontiers in immunology 2019 (PMID 30873150) | Candidate Markers for Stratification and Classification in Rheumatoid Arthritis. Frontiers in immunology 2019 (PMID 31338093) | Multi-parametric single cell evaluation defines distinct drug responses in healthy hematologic cell that are retained in corresponding malignant cell types. Haematologica 2019 (PMID 31439679) | Single cell RNA sequencing identifies an early monocyte gene signature in acute respiratory distress syndrome. JCI insight 2020 (PMID 32554932) | Blood Lymphocyte Subsets for Early Identification of Non-Remission to TNF Inhibitors in Rheumatoid Arthritis. Frontiers in immunology 2020 (PMID 32973793) | Single-Cell Immunogenomic Approach Identified SARS-CoV-2 Protective Immune Signatures in Asymptomatic Direct Contacts of COVID-19 Cases. Frontiers in immunology 2021 (PMID 34899693) | Specific immune status in Parkinson's disease at different ages of onset. NPJ Parkinson's disease 2022 (PMID 35013369) | T cell characteristics associated with toxicity to immune checkpoint blockade in patients with melanoma. Nature medicine 2022 (PMID 35027754)
